# voluntary musculoskeletal movement

Organism: Rattus norvegicus
Source: Gene Ontology annotations
Aspect: biological process
Evidence codes: IEA electronic annotation; ISO sequence orthology

The movement of an organism or part of an organism using mechanoreceptors, the nervous system, striated muscle and/or the skeletal system that can be controlled at will.

Genes annotated directly (3):
- Map1a (microtubule-associated protein 1A): involved in, ISO
- Vps35 (VPS35 retromer complex component): involved in, IEA; ISO
- Vti1a (vesicle transport through interaction with t-SNAREs 1A): involved in, ISO

Genes annotated directly: acts upstream of or within, ISO (4):
Spr, Itpr1, Hipk2, Mtor

Identifier: GO:0050882
Parent terms: is a musculoskeletal movement
